nocturnal asthma
Caenorhabditis elegans, Alliance of Genome Resources disease annotations

A chronic asthma that is characterized by significant decline in pulmonary function and increase of airway inflammation at night. During sleep, recumbent posture causes a reduction in the lung volumes, respiratory muscle tone, and lung compliance. The overnight physiological abnormalities include: increased airway inflammation and decreased steroid responsiveness, increased pulmonary capillary blood volume, functional differences in blood/air volume ratios and mechanical coupling of the parenchyma to the airways.

Identifier: DOID:0080826
Parent terms: is a chronic asthma
Evidence codes: IEA electronic annotation

Associated genes (1):
- nhr-23 (Nuclear hormone receptor family member nhr-23): implicated via orthology, IEA based on RORA (Hsa)
